# ZNF143 (zinc finger protein 143)

Organism: Homo sapiens
Source: ChEA3 tissue library, lymphatic
Content: genes co-expressed with the factor in samples of this tissue

Co-expressed genes (300):
RP11-762I7.5, SLC4A1AP, RXFP1, GFAP, RP1-130H16.18, PMF1-BGLAP, CNGB1, NHEJ1, RP11-578F21.6, RP5-874C20.8, RP11-497J7.2, RP11-730G20.2, ARPC4-TTLL3, INMT-MINDY4, LXN, WASHC3, TRAV16, EPO, TH, AMPD1, RP11-146E13.5, TOR1AIP1, SPMIP6, DEFB124, PABPN1L,
GLYATL2, RPS16, RASGEF1C, FRMPD4, IGHV5-51, S100A6, MYL2, RP11-296A16.1, TDRD3, IGLV8-61, PFN4, TMEM59, PGC, ASIP, EFHB, THYN1, ZNF833P, AC008074.1, TRAV8-2, PSME1, FGF16, SLN, PCYT1B, LRRC23, S100A9,
ZNF136, AIMP1, PRPH, MKX, MCF2, ATP5MF-PTCD1, ZFP37, UNC45B, LA16C-60H5.7, USP39, FUBP1, SUPT20H, NAE1, ACOXL, ZNF45, CHURC1-FNTB, BIVM-ERCC5, PTPRN, SYN1, ZNF34, MTIF3, RNF25, FAIM2, THOC5, MIER1,
NRBP1, ZNF225, LGALS12, MAP1LC3C, EBF3, DALRD3, NUDT6, CFAP46, ABCB7, TRIM63, TNNT2, NOP10, GRIP1, IRX6, RPL28, DCP1B, HFM1, ILDR1, TRAF3IP2, AC007192.4, TUBD1, RHOA, OPTN, AQP11, TEX264,
NSMCE2, ZNF530, PPP1R3F, GFI1B, LYG1, EIF1, TFAP2E, HELQ, GOSR2, TNNI1, MRPS22, C7, PRIMPOL, NFX1, TSLIG2, METTL9, TMEM255A, CTD-2192J16.17, ING4, HYLS1, VASP, TREM2, ADGRB3, MYF6, KLHL30,
THRAP3, DYM, ZNF461, NCAPH2, KCNQ4, RNF130, BST2, ZNF335, BCCIP, HAUS8, TMCO6, PRKN, KCNK2, SPAG4, ANKZF1, CTD-2369P2.10, TDRD7, SORCS1, XPNPEP2, C10orf95, HPGDS, COX7A2, DRC10, LOC102724594, RP11-1012A1.4,
DERL1, RBM34, TMIGD3, TFPT, ZNF576, C3, MISO1, RNF167, PRMT1, CLNS1A, NPM2, SAFB, AUP1, RP11-286N22.8, TCEANC, COG2, ILKAP, DNAAF11, RAD51C, FXYD6-FXYD2, PPIB, DDX24, CD81, LIX1L, INTS10,
TYROBP, ZSCAN20, FIP1L1, ENOX1, MAT2B, SPIN2A, AMPH, ATOX1, SYT5, INTS8, ZFP91-CNTF, MILR1, CIDECP1, NUP88, RARRES2, RALBP1, SPSB4, ACAP1, SUGP1, SEPTIN3, AC002985.3, MTRR, MYBPC2, RP3-369A17.6, BEGAIN,
MFGE8, XRCC1, GRIK5, CDKN3, ETFDH, FCN3, RTF2, ACTN2, SPA17, PSMC3IP, TRDN, PRDX5, TNNI2, CECR2, ZFP30, ANKRD27, PAPOLG, OSMR, KATNAL2, GET3, UQCR10, SAAL1, HMGN5, TJAP1, BECN1,
PTPRO, IL20RA, SLC25A12, TRNAU1AP, HS3ST2, ARMC9, ATG4A, APOBEC3H, ZNF572, CREB3, EIF2B3, LENG1, PPP1R21, C11orf52, PSME3, MBIP, ZNF235, MUTYH, FAM204A, UBE2F, NARF, ASB9, SPAG7, BSPRY, KDM1B,
NEK11, LIN9, DNAJA2, SF3B2, GEM, UBE2M, ZNF35, PSD, TMEM87A, SFTPA1, MAP7D1, RP11-343C2.11, SIRAL1, DYRK4, COPS2, FKBP7, ZFP1, NKAPD1, RSPRY1, SLC4A3, NFRKB, GSTP1, CUTC, TMBIM6, NRAP,
UPF2, PNPLA4, NOAZFP, CIRSR, TRAPPC13, ZNF823, RASL10B, MOK, KAT14, ZNF654, ZNF622, STX4, UTP15, PTCD3, CCDC47, LPCAT4, EIF2D, CSDE1, ZNF18, NMNAT3, TBP, SCG5, DCTN2, VCP, NTPCR
